glycerophosphodiester phosphodiesterase activity
Homo sapiens, Harmonizome dataset GO Molecular Function Annotations

Catalysis of the reaction: a glycerophosphodiester + H2O = an alcohol + sn-glycerol 3-phosphate. (Gene Ontology, GO_0008889)

Link: http://amigo.geneontology.org/amigo/term/GO:0008889
Set type: molecular function
Association: gene-molecular function associations from curated gene annotations
Measurement: association by literature curation

Genes (7):
GDPD4 GDPD2 GDPD3 GDE1 ENPP6 GDPD5 GDPD1
